Organism: Homo sapiens
Source: Harmonizome dataset GO Biological Process Annotations 2015
Set type: biological process

Genes (15):
GSN, MYH9, FCGR1A, MFGE8, RAC1, FCER1G, ELMO1, XKR8, VAMP7, BIN2, GULP1, THBS1, ABCA1, DOCK1, AIF1

Set: phagocytosis, engulfment
The internalization of bacteria, immune complexes and other particulate matter or of an apoptotic cell by phagocytosis, including the membrane and cytoskeletal processes required, which involves one of three mechanisms: zippering of pseudopods around a target via repeated receptor-ligand interactions, sinking of the target directly into plasma membrane of the phagocytosing cell, or induced uptake via an enhanced membrane ruffling of the phagocytosing cell similar to macropinocytosis. (Gene Ontology, GO_0006911)
Link: http://amigo.geneontology.org/amigo/term/GO:0006911
